Phenotype: increased aggression
Species: Rattus norvegicus
Database: Rat Genome Database, Mammalian Phenotype annotations
Description: when compared to controls, subjects exhibit greater than the normal level of domineering, assault posture and/or hostile physical action
Identifier: MP:0005655
Parent terms: is a abnormal aggression-related behavior

Genes whose perturbation gives this phenotype (1):
- Tph2 (tryptophan hydroxylase 2): PMID:31078489
